C-4 methylsterol oxidase activity
Gallus gallus, Gene Ontology annotations

Catalysis of the reaction: 4,4-dimethyl-5alpha-cholest-7-en-3beta-ol + 6 Fe(II)-[cytochrome b5] + 5 H+ + 3 O2 = 4alpha-carboxy-4beta-methyl-5alpha-cholest-7-ene-3beta-ol + 6 Fe(III)-[cytochrome b5] + 4 H2O.

Identifier: GO:0000254
Synonyms: 4-methylsterol oxidase activity
Parent terms: is a oxidoreductase activity, acting on paired donors, with incorporation or reduction of molecular oxygen, another compound as one donor, and incorporation of one atom of oxygen
Aspect: molecular function
Evidence codes: IBA biological aspect of ancestor; IEA electronic annotation; ISS sequence or structural similarity

Genes annotated directly (2):
- CH25H (cholesterol 25-hydroxylase): enables, IBA
- MSMO1 (methylsterol monooxygenase 1): enables, IBA; IEA; ISS
